Organism: Sus scrofa
Source: Gene Ontology annotations
Aspect: biological process
Evidence codes: IEA electronic annotation

Genes annotated directly (1):
- ABCB7 (ATP binding cassette subfamily B member 7): involved in, IEA

GO term: positive regulation of iron-sulfur cluster assembly
Any process that activates or increases the frequency, rate or extent of iron-sulfur cluster assembly.
Identifier: GO:1903331
Synonyms: positive regulation of iron-sulphur cluster assembly; up regulation of iron-sulfur cluster assembly; up regulation of iron-sulphur cluster assembly; up-regulation of iron-sulfur cluster assembly; up-regulation of iron-sulphur cluster assembly; upregulation of iron-sulfur cluster assembly
Parent terms: is a positive regulation of cellular component organization; is a regulation of iron-sulfur cluster assembly
Regulates: positively regulates iron-sulfur cluster assembly
